# PAAF1

Organism: Homo sapiens
Source: Harmonizome dataset Pathway Commons Protein-Protein Interactions
Set type: interacting protein
Association: protein-protein associations from low-throughput or high-throughput protein-protein interaction data
Measurement: association by data aggregation

proteasomal ATPase-associated factor 1. This gene encodes a WD repeat-containing protein involved in regulation of association of proteasome components. During HIV infection, the encoded protein is thought to promote provirus transcription through recruitment of the 19S regulatory complex. Alternatively spliced transcript variants encoding multiple isoforms have been observed for this gene. [provided by RefSeq, Jun 2012] (NCBI Entrez Gene Database, 80227)

Genes (67):
ABRAXAS2, ADRM1, ALDH16A1, ANXA7, BABAM1, CCDC6, COPS2, COPS3, COPS4, COPS5, COPS6, COPS7A, COPS8, DDB1, DERA, ELP2, FADS1, GPHN, HDAC1, HNF4A, HUWE1, INO80E, MON2, NFRKB, POLR2E,
PPP4R2, PRKN, PSMA1, PSMA2, PSMA7, PSMB3, PSMB5, PSMB6, PSMC1, PSMC2, PSMC3, PSMC4, PSMC5, PSMC6, PSMD1, PSMD10, PSMD11, PSMD12, PSMD13, PSMD14, PSMD2, PSMD3, PSMD4, PSMD5, PSMD6,
PSMD7, PSMD8, PTPN2, RAD23B, RNF20, SEM1, SUPT6H, TFPT, TK1, TXNL1, UBC, UBD, UCHL5, USP14, USP9Y, VASP, WASHC2A

Link: http://www.ncbi.nlm.nih.gov/gene/80227
